Organism: Homo sapiens
Source: Probes & Drugs

Targets (6):
- NCOA3 (nuclear receptor coactivator 3): cellular pActivity 5.2
- LMNA (lamin A/C): biochemical pActivity 5.05
- NCOA1 (nuclear receptor coactivator 1): cellular pActivity 5.17
- RORC (RAR related orphan receptor C): biochemical pActivity 5.05
- UL48: cellular pActivity 5.32
- THRB (thyroid hormone receptor beta): biochemical pActivity 4.5

Compound: PD226913
